# abnormal aortic valve commissure morphology

Organism: Mus musculus
Source: Mouse Genome Informatics, Mammalian Phenotype annotations of single-gene genotypes

any structural anomaly of the space or area between each anchored aortic valve leaflet to the aortic wall; the aortic valve is composed of 3 commissures that act as support to the base structure of the cusps

Genes whose perturbation gives this phenotype (3):
- Adamts19 (ADAM metallopeptidase with thrombospondin type 1 motif 19): Adamts19<tm4b(EUCOMM)Wtsi>/Adamts19<tm4b(EUCOMM)Wtsi> PMID:31844321; Adamts19<tm4a(EUCOMM)Wtsi>/Adamts19<tm4a(EUCOMM)Wtsi> PMID:31844321
- Nkx2-5 (NK2 homeobox 5): Nkx2-5<tm1Wehi>/Nkx2-5<+> PMID:11073884
- Plce1 (phospholipase C, epsilon 1): Plce1<tm1Tkat>/Plce1<tm1Tkat> PMID:15743817

Identifier: MP:0031166
Parent terms: is a abnormal aortic valve morphology
